Organism: Escherichia coli K-12
Source: Gene Ontology annotations
Aspect: biological process
Evidence codes: EXP inferred from experiment; IBA biological aspect of ancestor; IEA electronic annotation

Genes annotated directly (1):
- cysG: acts upstream of or within, EXP PMID:7945210 | involved in, IEA; IBA

GO term: siroheme biosynthetic process
The chemical reactions and pathways resulting in the formation of siroheme, a tetrahydroporphyrin with adjacent, reduced pyrrole rings.
Identifier: GO:0019354
Synonyms: sirohaem biosynthesis; sirohaem biosynthetic process; siroheme anabolism; siroheme biosynthesis; siroheme formation; siroheme synthesis
Parent terms: is a heme biosynthetic process
